# tRNA-specific adenosine-34 deaminase complex

Organism: Schizosaccharomyces pombe
Source: Gene Ontology annotations
Aspect: cellular component
Evidence codes: IDA direct assay; IPI physical interaction

A protein complex that possesses tRNA-specific adenosine-34 deaminase activity. In eukaryotes the complex is a heterodimer; the subunits are known as Tad2p and Tad3p in yeasts and Adat2 and Adat3 in human.

Genes annotated directly (2):
- tad2 (tRNA specific adenosine-34 deaminase subunit Tad2): part of, IDA PMID:17875641; IPI PMID:17875641
- tad3 (tRNA-specific adenosine deaminase subunit Tad3): part of, IDA PMID:17875641; IPI PMID:17875641

Identifier: GO:0052718
Synonyms: tRNA-A34 deaminase complex
Parent terms: is a intracellular protein-containing complex; is a catalytic complex
